# Aprepitant

Organism: Homo sapiens
Source: DSigDB
Evidence: ChEMBL activity

Targets (1):
- TACR1 (tachykinin receptor 1)
